Gene set: receptor metabolic process (GO:0043112)
Species: Drosophila melanogaster
Database: FlyEnrichr library GO Biological Process 2018
Set type: genes annotated to a Gene Ontology biological process

Genes (10):
- IPIP (Inositol phosphatase interacting protein)
- nwk (nervous wreck)
- Snx16 (Sorting nexin 16)
- Su(dx) (Suppressor of deltex)
- Gs2 (Glutamine synthetase 2)
- shi (shibire)
- Nedd4 (Nedd4)
- Got2 (Glutamate oxaloacetate transaminase 2)
- Gad1 (Glutamic acid decarboxylase 1)
- comm (commissureless)
